Organism: Homo sapiens
Source: PathWhiz, Enrichment Map gene sets

Genes (6):
PLCB1, PIK3R6, VAV1, AKT1, PLCG1, PRKCA

Pathway: Phospholipase C Signaling Pathway
Identifier: PW109280
